postsynaptic modulation of chemical synaptic transmission (GO:0099170)
Rattus norvegicus, miEAA, GO Annotations indirect mature

microRNAs (5):
- rno-miR-1-3p
- rno-miR-206-3p
- rno-miR-320-3p
- rno-miR-378a-3p
- rno-miR-499-5p
